positive regulation of vascular associated smooth muscle cell dedifferentiation (GO:1905176)
Homo sapiens, miEAA, GO Annotations indirect mature

microRNAs (69):
- hsa-let-7a-5p
- hsa-let-7b-5p
- hsa-let-7c-5p
- hsa-let-7d-5p
- hsa-let-7e-5p
- hsa-let-7f-5p
- hsa-let-7g-5p
- hsa-let-7i-5p
- hsa-miR-106a-5p
- hsa-miR-106b-5p
- hsa-miR-143-3p
- hsa-miR-146b-3p
- hsa-miR-17-5p
- hsa-miR-184
- hsa-miR-1909-3p
- hsa-miR-20a-5p
- hsa-miR-20b-5p
- hsa-miR-26b-5p
- hsa-miR-29b-3p
- hsa-miR-3122
- hsa-miR-3125
- hsa-miR-3153
- hsa-miR-3179
- hsa-miR-3202
- hsa-miR-363-5p
- hsa-miR-3689d
- hsa-miR-3916
- hsa-miR-3927-3p
- hsa-miR-4436a
- hsa-miR-4451
- hsa-miR-4458
- hsa-miR-4500
- hsa-miR-4533
- hsa-miR-4640-5p
- hsa-miR-4716-3p
- hsa-miR-4726-5p
- hsa-miR-4747-5p
- hsa-miR-4770
- hsa-miR-488-3p
- hsa-miR-5000-3p
- hsa-miR-5196-5p
- hsa-miR-519a-3p
- hsa-miR-519b-3p
- hsa-miR-519c-3p
- hsa-miR-519d-3p
- hsa-miR-526b-3p
- hsa-miR-5681a
- hsa-miR-6079
- hsa-miR-6088
- hsa-miR-6132
- hsa-miR-625-5p
- hsa-miR-6722-3p
- hsa-miR-6730-5p
- hsa-miR-6733-5p
- hsa-miR-6739-5p
- hsa-miR-6745
- hsa-miR-6758-5p
- hsa-miR-6794-5p
- hsa-miR-6831-5p
- hsa-miR-6832-5p
- hsa-miR-6836-5p
- hsa-miR-6851-5p
- hsa-miR-6856-5p
- hsa-miR-6859-5p
- hsa-miR-6880-5p
- hsa-miR-6895-5p
- hsa-miR-7847-3p
- hsa-miR-93-5p
- hsa-miR-98-5p
